Gene set: nuclear rna surveillance
Species: Homo sapiens
Database: Harmonizome dataset GO Biological Process Annotations 2015
Description: The set of processes involved in identifying and degrading defective or aberrant RNAs within the nucleus. (Gene Ontology, GO_0071027)
Link: http://amigo.geneontology.org/amigo/term/GO:0071027
Set type: biological process

Genes (7):
DXO EXOSC10 EXOSC2 EXOSC3 EXOSC4 EXOSC9 XRN1
